TPH1
Homo sapiens, Harmonizome dataset Pathway Commons Protein-Protein Interactions

tryptophan hydroxylase 1. This gene encodes a member of the aromatic amino acid hydroxylase family. The encoded protein catalyzes the first and rate limiting step in the biosynthesis of serotonin, an important hormone and neurotransmitter. Mutations in this gene have been associated with an elevated risk for a variety of diseases and disorders, including schizophrenia, somatic anxiety, anger-related traits, bipolar disorder, suicidal behavior, addictions, and others.[provided by RefSeq, Apr 2009] (NCBI Entrez Gene Database, 7166)

Link: http://www.ncbi.nlm.nih.gov/gene/7166
Set type: interacting protein
Association: protein-protein associations from low-throughput or high-throughput protein-protein interaction data
Measurement: association by data aggregation

Genes (314):
PITX2, RIMS2, RBFA, NAV3, RBM39, CBFB, CSMD2, SGO2, AHNAK, DACT1, PRR11, RRP1B, KCNG3, ANLN, FAF2, NFIL3, TPP1, GABRR1, KANK2, TUBB3, YAF2, NPTX2, PKM, CEP170, MCF2L2,
FLNA, SUCLG1, SQOR, PDHA2, MATN4, MCM4, OPHN1, MED12L, CNOT11, RPS2, USP48, H2AC4, KIF12, TUBA4A, HK1, NPC1L1, INSM1, TRABD2A, PADI2, ZBTB18, QPCTL, CALCOCO2, TENM2, KIF20B, UQCRFS1,
MAGEB10, H1-1, RPS21, TEX2, ZNF541, FN1, LGALS7B, TRPM1, CPSF2, POLG, BUB1, MYC, H3-3A, ADAMTS20, NUP98, AHNAK2, SEC11C, SHANK2, ATP6V1D, CKAP4, SMTN, USP10, RALGAPA1, TNPO1, CTR9,
CDK5RAP2, SACS, TNR, EHHADH, CACNA1G, ZZEF1, CYBA, CAVIN3, KLF10, DENND6B, CNTN5, NCOR1, MRPL14, AP4B1, ERP44, RBFOX2, PRKAR1B, CCM2L, TUFM, RPRD2, EPC1, CLEC11A, MAP3K1, MAP3K5, PLEKHH1,
YWHAH, FRMPD4, ARID4B, PGD, CSF1, LIMS1, ABCB1, ACACA, ADNP, PFDN2, IMMT, CALD1, ERBIN, PDLIM4, RUNX2, NAIP, C4A, NPR1, DDX51, DIRAS2, TMEM131L, APP, TRRAP, DYNLRB1, PSMD2,
EP400, HSD17B4, RAD50, SPATA31H1, TBL2, WDFY3, LOX, GFPT1, TRAK1, RAG1, RAB11FIP5, SNRPD2, UBTF, SHE, PHF6, H2AZ1, MRGBP, SUCLG2, CNOT4, ABRA, CENPV, PDS5B, DIP2B, FRMD6, CFL1,
ARG1, NOMO2, DHX58, GSK3B, DNAJB12, IL1B, PREX2, TRAP1, PRKACA, TDG, ATP5F1C, FANCM, RFX7, MYO18A, RBM10, HOXB5, UBA52, SMYD4, YWHAZ, FAM117B, PSMC1, MRTFA, CDC26, SMC6, PCBP2,
USP36, SNRPF, SNX19, PSMA3, BRD10, JUN, WIPF1, RPS27L, HIRA, GTF3C4, DPM1, LUZP1, ACACB, DDX47, HNRNPC, MAGI1, ZC3H7B, NRDC, FOSL2, AGPAT1, AJAP1, HOXA10, AGK, ZNF586, MAP7D1,
GEMIN5, CTBP1, CYP2U1, MFHAS1, TMPRSS11A, ALPK3, OBSCN, FASTKD1, ETV3, SAMD9L, ETV6, POLR3A, SDHA, KALRN, MAX, RRM1, ST6GALNAC6, PPA2, EXOSC1, MAP1A, ITGAL, BPTF, MIB1, CROCC, BRWD1,
ATP5PO, FOXC2, RUNX1, ARFGAP1, ACTC1, POP4, CHAF1B, SETX, XKRX, SMARCA5, HCFC2, CFAP91, ARID5B, FZR1, XYLT1, HSPB1, RPL26L1, SH3RF1, ZBTB40, SBNO2, LGALS1, KIAA0319, DDX24, BICRA, GPR158,
ABCA9, MIDEAS, PLOD2, PLA2G4A, TAF2, PHF20, MUC3A, H2BC14, TNS2, MCTP2, SIPA1L3, CDC42EP1, PPIP5K2, ZNF703, AIFM2, PRG4, PALD1, CEP55, TXN, FERMT3, LCN12, CLSTN1, SDF4, CDV3, KARS1,
LRP1B, DUSP15, PPP2R3B, MYO1D, UBA1, PRRC2A, SERPINH1, ZNF106, ATM, MAP3K7, TUBB6, KMT2A, ELFN1, IGF2BP2, ABCA1, HADHB, PML, RPS16, RPP30, MTRF1, SYNE1, OTUD4, ZNF354B, MUC5AC, ZFHX3,
DNAH8, NCOR2, LBX2, MAST4, PTBP1, DENND3, ZNF740, IL16, DYNC1LI1, SLC25A10, BAHCC1, TNFRSF18, FZD10, ZC3H18
